Organism: Homo sapiens
Source: Enrichr library Virus-Host PPI P-HIPSTer 2020
Set type: human proteins that interact, or are predicted to interact, with a virus or viral protein
Resource: http://phipster.org/

Genes (117):
VCP, ACTN1, SIRT1, TFRC, ACTA1, LILRB1, BRCA1, A8MT79, TRIM28, FN1, HLA-DMA, HLA-G, ATM, HLA-C, RAD23B, KIR2DS2, HLA-B, CALR, YWHAH, ARHGEF4, CAND1, TRB, RPS8, RAET1G, SMAD3,
KIR3DL2, A8MXB1, LILRB2, EGFR, SHC1, APC, HLA-H, CD8A, SFN, AP2A1, KIR3DS1, KIR2DL3, STAT1, NDUFA9, HLA-DRB3, SEC61A1, BTNL9, KIR2DL2, YWHAE, ULBP2, HFE, ACTN4, ITGA4, RAET1E, B2M,
HLA-DRB1, VCAM1, TARS1, MAGEA1, HLA-DQA2, BAG3, PSMD4, YWHAZ, MICB, MMS19, TAPBP, HAX1, PFAS, HLA-DRB5, ELAVL1, STAT3, VARS1, HSP90AA1, ARRB2, TERF2, ERBB2, NPM1, PRKDC, NCOR2, MSN,
AZGP1, LILRA5, HLA-E, PARVA, EZR, SPTAN1, GSK3B, OSCAR, YWHAQ, RPL4, PSMD1, TAP2, MYC, TRA, SPTBN1, APP, ULBP1, HSPA4, HSPA5, HLA-F, IL10RB, YWHAB, ULBP3, YWHAG, HLA-DQA1,
UBE2D1, CD1C, GRB2, KIR2DS5, CSNK2A1, HLA-DQB2, HLA-DPA1, RAET1L, HLA-DRA, HLA-A, TERF1, KIR2DL1, SRC, FCMR, ACTB, EP300, ESR1

Set: Human betaherpesvirus 5 membrane glycoprotein UL142 (gene: UL142)
